Organism: Homo sapiens
Source: Enrichr library Jensen COMPARTMENTS
Set type: proteins located in a subcellular compartment
Resource: http://compartments.jensenlab.org/

Genes (235):
ADAR AIM2 AKT1 ALYREF APOL2 ASTE1 ATP8B3 AZI2 BANK1 BATF BBOX1 BTN3A3 C3W5P5 CASP1 CCL2 CCL20 CCL3 CCL4 CCL4L1 CCL4L2 CCL5 CD4 CD40 CD80 CD86
CD8A CEBPB CGAS CIITA COPS2 CREBBP CXCL10 CXCL11 CXCL8 CXCL9 DDX3X DDX60 DEFB4B DHX29 DHX58 DOCK2 DUSP10 E2F1 EIF2AK2 ELF1 ELF4 EP300 FCRL3 GADD45B GBP1
GPR183 HERC5 HINFP HMGB1 HOXA4 HSA-MIR-122-5P HSA-MIR-155-3P HSA-MIR-22-3P HSA-MIR-301A-3P HSA-MIR-32-5P HSA-MIR-342-3P HSA-MIR-373-3P HSA-MIR-526A HSA-MIR-541-3P IDO2 IFI16 IFI35 IFI44 IFI44L IFIH1 IFIT1 IFIT2 IFIT3 IFNA1 IFNA13
IFNA14 IFNA17 IFNA2 IFNA21 IFNA4 IFNA5 IFNA7 IFNA8 IFNAR1 IFNB1 IFNG IFNGR1 IFNGR2 IFNK IFNL1 IKBKB IKBKE IKBKG IKZF1 IKZF3 IL10 IL15 IL17A IL18 IL1A
IL1B IL1R1 IL23A IL27 IL4 IL6 INSRR IRAK1 IRAK4 IRF1 IRF2 IRF2BP2 IRF3 IRF4 IRF5 IRF6 IRF7 IRF8 IRF9 ISG15 ISG20 JAK1 JUN KRAS LACRT
LTBR LY96 MAF MAPK8 MAVS MIR7-3HG MIR762 MS4A14 MT1H MX1 MX2 MXI1 MYD88 MYSM1 NDUFB9 NOD2 NOS2 OAS3 OPTN OSTF1 PAPOLB PDLIM2 PHRF1 PITX1 PLP2
POLR1G PRDM1 PTPN22 RCN2 REL RELA RIGI RIPK1 RIPK3 RNASEL RNF14 RSAD2 RTP3 SARM1 SDHC SEC14L1 SETDB2 SH2D3A SIKE1 SIPA1L1 SLFN11 SMOC1 SOCS1 SP1 SPI1
SPIB STAT1 STAT2 STAT3 STAT4 STAT6 STING1 STRN3 TAGAP TANK TAPBPL TBK1 TBKBP1 TICAM1 TICAM2 TIRAP TLR1 TLR2 TLR3 TLR4 TLR5 TLR7 TLR8 TLR9 TMED7
TMED7-TICAM2 TMEM54 TNF TP53 TRAF3 TRAF6 TRAT1 TREM1 TRIM16L TRIM21 TRIM25 TRIM29 TRIM56 TRIM59 TRIM62 TRS-TGA2 TSLP TYK2 UBASH3A USP17L2 USP17L24 USP17L25 USP17L26 USP17L27 USP17L28
USP17L29 USP17L30 USP18 USP25 USP41P VCAM1 WDFY1 XKR6 ZBP1 ZNF143

Gene list: Interferon regulatory factor complex
